Organism: Homo sapiens
Source: Harmonizome dataset DISEASES Text-mining Gene-Disease Association Evidence Scores
Set type: disease
Association: gene-disease associations from automated text-mining of biomedical literature
Measurement: association by text-mining

Genes (53):
SMARCB1, PAX8, TPD52L2, KRT7, VCL, TPD52L1, FH, TFE3, TFEB, AMACR, GATA3, PAX2, LZTS1, TPM4, CDH16, STK10, ZNF135, KRT20, KLF10, MECOM, CA9, PVALB, CLTC, DNM2, KRT34,
PTER, KRT8, ALK, MKI67, OCRL, POLI, RCC1, TPM3, KRT19, KRT5, FUT4, LATS1, FLI1, MET, EML4, TICAM2, CDH1, TP53, CD9, HLA-G, VIM, KITLG, PDPN, IL2, FHIT,
NKX2-1, ERBB2, NPM1

Gene set: collecting duct carcinoma
Collecting duct carcinoma is a renal cell carcinoma described as a rare and aggressive type of renal cell carcinoma. The cancerous cells form irregular tubes inside the tumor. Collecting duct carcinoma is more common among young people and unfortunately is diagnosed in most cases when the cancer has metastasized (spread inside the body). (Human Disease Ontology, DOID_4464)
